Organism: Homo sapiens
Source: Harmonizome dataset dbGAP Gene-Trait Associations
Set type: trait
Association: gene-trait associations curated from genetic association studies
Measurement: genetic association by data aggregation from genome-wide association and other genetic association studies

Genes (93):
- RSPO3 (R-spondin 3)
- TBX15 (T-box transcription factor 15)
- DNM3 (dynamin 3)
- HECTD4 (HECT domain E3 ubiquitin protein ligase 4)
- ZNRF3 (zinc and ring finger 3)
- NISCH (nischarin)
- CPEB4 (cytoplasmic polyadenylation element binding protein 4)
- FTO (FTO alpha-ketoglutarate dependent dioxygenase)
- BTNL2 (butyrophilin like 2)
- MACROD2 (mono-ADP ribosylhydrolase 2)
- ANLN (anillin, actin binding protein)
- EPB41L4A (erythrocyte membrane protein band 4.1 like 4A)
- EDDM3DP (epididymal protein 3D, pseudogene)
- VWDE (von Willebrand factor D and EGF domains)
- ITGBL1 (integrin subunit beta like 1)
- PTPRR (protein tyrosine phosphatase receptor type R)
- SMARCAD1 (SNF2 related chromatin remodeling ATPase with DExD box 1)
- LY86-AS1 (LY86 antisense RNA 1)
- PAQR4 (progestin and adipoQ receptor family member 4)
- PKMYT1 (protein kinase, membrane associated tyrosine/threonine 1)
- SGCD (sarcoglycan delta)
- FRMD3 (FERM domain containing 3)
- NEB (nebulin)
- COL4A1 (collagen type IV alpha 1 chain)
- PRKAB2 (protein kinase AMP-activated non-catalytic subunit beta 2)
- AADACL4 (arylacetamide deacetylase like 4)
- ASAP2 (ArfGAP with SH3 domain, ankyrin repeat and PH domain 2)
- TNFAIP8 (TNF alpha induced protein 8)
- KCNAB1 (potassium voltage-gated channel subfamily A regulatory beta subunit 1)
- IL6 (interleukin 6)
- TOB1 (transducer of ERBB2, 1)
- PLA2R1 (phospholipase A2 receptor 1)
- BBX (BBX high mobility group box domain containing)
- CTNNA2 (catenin alpha 2)
- STXBP6 (syntaxin binding protein 6)
- AKAP12 (A-kinase anchoring protein 12)
- IL12A (interleukin 12A)
- NRG2 (neuregulin 2)
- NT5DC4 (5'-nucleotidase domain containing 4)
- ITGB3 (integrin subunit beta 3)
- PCNX2 (pecanex 2)
- FYN (FYN proto-oncogene, Src family tyrosine kinase)
- GRID1 (glutamate ionotropic receptor delta type subunit 1)
- CSMD3 (CUB and Sushi multiple domains 3)
- DPY19L2 (dpy-19 like 2)
- PLB1 (phospholipase B1)
- PLA2G2E (phospholipase A2 group IIE)
- RPL23P9 (ribosomal protein L23 pseudogene 9)
- PACRG (parkin coregulated)
- AOC1 (amine oxidase copper containing 1)
- ALPI (alkaline phosphatase, intestinal)
- PITRM1 (pitrilysin metallopeptidase 1)
- IMPG1 (interphotoreceptor matrix proteoglycan 1)
- RNF13 (ring finger protein 13)
- MED20 (mediator complex subunit 20)
- MATCAP2 (microtubule associated tyrosine carboxypeptidase 2)
- MTSS1 (MTSS I-BAR domain containing 1)
- EVA1A (eva-1 homolog A, regulator of programmed cell death)
- GPC6 (glypican 6)
- GABPB1 (GA binding protein transcription factor subunit beta 1)
- FAM13A (family with sequence similarity 13 member A)
- PAMR1 (peptidase domain containing associated with muscle regeneration 1)
- KIF5B (kinesin family member 5B)
- CNTNAP2 (contactin associated protein 2)
- SCFD2 (sec1 family domain containing 2)
- PROC (protein C, inactivator of coagulation factors Va and VIIIa)
- KIF13B (kinesin family member 13B)
- GMDS (GDP-mannose 4,6-dehydratase)
- TCEA2 (transcription elongation factor A2)
- CCND3 (cyclin D3)
- ZNF521 (zinc finger protein 521)
- ACOT13 (acyl-CoA thioesterase 13)
- MYO7B (myosin VIIB)
- VAV3 (vav guanine nucleotide exchange factor 3)
- OR51I2 (olfactory receptor family 51 subfamily I member 2)
- PNLDC1 (PARN like ribonuclease domain containing exonuclease 1)
- SEMA6D (semaphorin 6D)
- SH3BP5 (SH3 domain binding protein 5)
- TMEM108 (transmembrane protein 108)
- PNPLA1 (patatin like domain 1, omega-hydroxyceramide transacylase)
- TAF15 (TATA-box binding protein associated factor 15)
- OPCML (opioid binding protein/cell adhesion molecule like)
- JAKMIP1 (janus kinase and microtubule interacting protein 1)
- LRP1B (LDL receptor related protein 1B)
- JAM3 (junctional adhesion molecule 3)
- SIPA1L2 (signal induced proliferation associated 1 like 2)
- SIRPA (signal regulatory protein alpha)
- PCDH7 (protocadherin 7)
- SLC1A3 (solute carrier family 1 member 3)
- SYN2 (synapsin II)
- NPTN (neuroplastin)
- TLE1 (TLE family member 1, transcriptional corepressor)
- SIK3 (SIK family kinase 3)

Gene set: Waist-Hip Ratio
The waist circumference measurement divided by the hip circumference measurement. For both men and women, a waist-to-hip ratio (WHR) of 1.0 or higher is considered at risk for undesirable health consequences, such as heart disease and ailments associated with OVERWEIGHT. A healthy WHR is 0.90 or less for men, and 0.80 or less for women. (National Center for Chronic Disease Prevention and Health Promotion, 2004) (Experimental Factor Ontology, EFO_0004343)
